UBE2D3P1
Homo sapiens, miEAA, NPInter mature

microRNAs (2):
hsa-miR-130a-3p, hsa-miR-3666
